Structure: posterior pro-rhombomere
Species: Mus musculus
Database: Alliance of Genome Resources curated wild-type expression
Identifier: EMAPA:16157
Parent terms: part of future hindbrain
Child terms with annotated genes: posterior pro-rhombomere floor plate (1); posterior pro-rhombomere neural fold (9)
Aspect: anatomical structure

Genes expressed here (13):
- Hoxa1 (homeobox A1): (TS12, RNA in situ) PMID:1688181
- Crabp1 (cellular retinoic acid binding protein I): (TS13, RNA in situ) PMID:8075432; (TS13, RNA in situ) PMID:1333403; 1 more
- Hoxb2 (homeobox B2): (TS12, RNA in situ) PMID:1688181
- Jun (Jun proto-oncogene, AP-1 transcription factor subunit): (TS13, RNA in situ) PMID:12798298; (TS12, RNA in situ) PMID:12798298
- Crabp2 (cellular retinoic acid binding protein II): (TS13, RNA in situ) PMID:8075432; (TS12, RNA in situ) PMID:1333403
- Olfm1 (olfactomedin 1): (TS12, RNA in situ) PMID:14613977
- Epha7 (Eph receptor A7): (TS12, RNA in situ) PMID:8806819
- Hoxd1 (homeobox D1): (TS12, RNA in situ) PMID:1688181
- Egr2 (early growth response 2): (TS12, RNA in situ) PMID:1295734; (TS12, RNA in situ) PMID:11748135; 2 more
- Mafb (MAF bZIP transcription factor B): (TS12, RNA in situ) PMID:12798298
- Epha4 (Eph receptor A4): (TS12, RNA in situ) PMID:1295734
- Epha2 (Eph receptor A2): (TS12, RNA in situ) PMID:10654602
- Hoxb1 (homeobox B1): (TS12, RNA in situ) PMID:1688181

Further genes annotated to more specific terms (8):
- Dlx5 (distal-less homeobox 5)
- Fgfr1 (fibroblast growth factor receptor 1)
- Lefty1 (left right determination factor 1)
- Pecam1 (platelet/endothelial cell adhesion molecule 1)
- Sall1 (spalt like transcription factor 1)
- Sfn (stratifin)
- Sox1 (SRY (sex determining region Y)-box 1)
- Tcf12 (transcription factor 12)
